# Dystonia 16

Organism: Homo sapiens
Source: Orphanet rare diseases and associated genes

Dystonia 16 (DYT16) is a very rare and newly discovered movement disorder which is characterized by early-onset progressive limb dystonia, laryngeal and oromandibular dystonia, and parkinsonism.

Associated genes (1):
- PRKRA (protein activator of interferon induced protein kinase EIF2AK2): disease-causing germline mutation(s), PMID:18243799

Identifier: ORPHA:210571
Parent terms: is a Rare parkinsonian syndrome due to genetic neurodegenerative disease; is a Persistent combined dystonia; is a Rare parkinsonian syndrome due to neurodegenerative disease
